# EXOC5

Organism: Homo sapiens
Source: miEAA, NPInter mature

microRNAs (45):
hsa-miR-877-3p hsa-miR-126-3p hsa-miR-4282 hsa-miR-517-5p hsa-miR-647 hsa-miR-10a-3p hsa-miR-590-3p hsa-miR-23c hsa-miR-1914-3p hsa-miR-95-3p hsa-miR-302a-3p hsa-miR-4257 hsa-miR-23b-3p hsa-miR-217-5p hsa-miR-1305 hsa-miR-411-3p hsa-miR-23a-3p hsa-miR-10b-3p hsa-miR-548n hsa-miR-655-3p hsa-miR-101-3p hsa-miR-371a-3p hsa-miR-363-3p hsa-miR-100-3p hsa-miR-194-5p
hsa-miR-32-3p hsa-miR-92b-3p hsa-miR-2054 hsa-miR-374c-5p hsa-miR-582-3p hsa-miR-183-3p hsa-miR-92a-1-5p hsa-miR-218-1-3p hsa-miR-3125 hsa-miR-545-3p hsa-miR-15b-3p hsa-miR-367-3p hsa-miR-504-5p hsa-miR-25-3p hsa-miR-149-3p hsa-miR-944 hsa-miR-409-3p hsa-miR-205-5p hsa-miR-130a-3p hsa-miR-99b-3p
